Gene set: regulation of mitotic cell cycle
Species: Danio rerio
Database: FishEnrichr library Phenotype GeneRIF Predicted zscore
Set type: genes predicted for the term from their co-expression with genes already linked to it

Genes (63):
fosl2, six6b, zap70, il1b, nrarpb, foxo1a, cxcl8a, urp1, pax6a, hmx1, col4a6, tbx2b, fezf2, csf3a, net1, nrarpa, meis1b, tnfa, rgs2, hey1, tnfb, vgll4b, cldnb, boc, six3b,
ifitm1, tspan36, slc7a7, igf2b, cxcl8b.1, stat6, jdp2b, tgfb3, gpr84, ptmaa, mdka, otx2b, canx, slc20a1b, klf6a, havcr1, sdc4, pax6b, il6st, cyp26c1, marchf8, opn1sw2, il4, foxo4, zeb2a,
jam3b, ascl1b, lfng, cxcl11.1, nr2e1, bhlhe22, prdm1a, ednraa, cnn2, gadd45aa, cldn5a, fgfr2, vsx1
